brain ischemia
Homo sapiens, Rat Genome Database disease ontology annotations

An ischemia that is characterized by insufficient blood flow to the brain to meet metabolic demand.

Identifier: DOID:2316
Synonyms: brain ischemias; Cerebral Hypoperfusion; cerebral ischemia; Cerebral Ischemias; Ischaemic encephalopathy; ischemic encephalopathies
Parent terms: is a ischemia; is a cerebrovascular disease
Child terms with annotated genes: transient cerebral ischemia (254); brain infarction (326); Brain Hypoxia-Ischemia (106); Chronic Cerebral Hypoperfusion (18)
Further genes annotated only to more specific terms: 450
Evidence codes: EXP inferred from experiment; IAGP association of genotype and phenotype; IDA direct assay; IEP expression pattern; IMP mutant phenotype; ISO sequence orthology

Genes annotated directly (202):
- HMOX1: ISO PMID:16464361; ISO PMID:21276833
- GC: ISO PMID:11239198
- AKAP1 (A-kinase anchoring protein 1): ISO PMID:18323779
- PPP1R15A: ISO PMID:15713259
- CST3: IEP PMID:18261165
- ANGPT2: ISO PMID:17494864
- PAK1 (p21 (RAC1) activated kinase 1): ISO PMID:17997827
- JUN: EXP from CTD PMID:17901229
- FASLG (Fas ligand): ISO PMID:18410517
- DPYSL2 (dihydropyrimidinase like 2): ISO PMID:19524114
- NES: ISO PMID:17697621
- PLAT: EXP from CTD PMID:10572812
- ASIC1: EXP from CTD PMID:21307247
- STAT3: EXP from CTD PMID:17901229
- IL10RB: EXP from CTD PMID:15829914
- GJA1: ISO PMID:21718970
- NOS3 (nitric oxide synthase 3): ISO PMID:17600658; ISO PMID:21212863
- CSPG4: ISO PMID:21864831
- CDK5: ISO PMID:14502288
- CHRM1: EXP from CTD PMID:18501976
- CRH: ISO PMID:8541482
- F2: EXP from CTD PMID:14753426
- SLC29A1: ISO PMID:15829178
- SLC6A1: ISO PMID:15084665
- AKAP12 (A-kinase anchoring protein 12): ISO PMID:21334414
- HSPA8: ISO PMID:16805800
- IL1B: EXP from CTD PMID:15737438
- DRD2: ISO PMID:11474153
- SLC8A1: ISO PMID:12377375; ISO PMID:17662498; ISO PMID:22036625
- PTGS1: IEP PMID:10867793; ISO PMID:11740205
- BCL2: treatment, ISO PMID:15585409
- MAPK3: EXP from CTD PMID:17901229
- APEX1: ISO PMID:9030714
- ALOX5: ISO PMID:20204486
- SOS1: ISO PMID:26442853
- MMP9: EXP from CTD PMID:15060315; ISO PMID:16846501
- GRIN3A: ISO PMID:23883441
- DIABLO: EXP from CTD PMID:11756504
- NAIP (NLR family apoptosis inhibitory protein): ISO PMID:9288726
- PRKACA: ISO PMID:12150772
- F5: EXP from CTD PMID:15534175
- CTSL: ISO PMID:18404379
- SOD1: EXP from CTD PMID:11756504
- CITED2: ISO PMID:16434029
- ALB: EXP from CTD PMID:16809570
- CEBPB: EXP from CTD PMID:17394460
- CCL13: ISO from CTD PMID:15829914
- NFKBIA: EXP from CTD PMID:18628779
- SRC: ISO PMID:15854740
- PLA2G4A: ISO PMID:15306117
- CXCL12: ISO PMID:18206136
- LGALS3: ISO PMID:10931529
- CCL20: ISO PMID:9916893
- NR3C1: ISO PMID:17344647
- TNF: EXP from CTD PMID:15756928
- DUSP6: ISO PMID:10908038
- HSPA9: ISO PMID:7629893
- OPRM1: ISO PMID:16176345
- PPBP: IEP PMID:26307429
- GAL: ISO PMID:16458372
- CCL4: EXP from CTD PMID:15829914
- ADAMTS1 (ADAM metallopeptidase with thrombospondin type 1 motif 1): ISO PMID:17073862
- PCNA: ISO PMID:12099899
- KCNK10: ISO PMID:15652517
- SLC8A2: ISO PMID:16107787
- LONP1: ISO PMID:12082077
- ATP1A2: IAGP from ClinVar PMID:25741868
- CAST: ISO PMID:16467455
- VIP: ISO PMID:18158987
- EDN1: ISO PMID:8113329
- ITGAM: ISO PMID:19019197
- IRAK4: ISO PMID:21925238
- IL17A: EXP from CTD PMID:15829914; IEP PMID:16305645
- TGFB1: ISO PMID:14997937
- BBC3: EXP from CTD PMID:19095966
- SLC11A2: ISO PMID:21325818
- ADD3: EXP from CTD PMID:17901229
- TH: ISO PMID:18356740
- KCNK2: ISO PMID:14741413
- EGR1: EXP from CTD PMID:17394460
- CASP3: EXP from CTD PMID:11756504
- BDNF: EXP from CTD PMID:19922383
- IL12RB1: EXP from CTD PMID:15829914
- TEK: ISO PMID:11919509
- PPID: ISO PMID:16103352
- PRKCA: ISO PMID:18032736
- KDR: ISO PMID:18951929
- UCP2: EXP from CTD PMID:17052689
- DYNLL1: EXP from CTD PMID:9522364
- CSF2RB: ISO PMID:7643220
- TNFRSF1A: EXP from CTD PMID:15829914; ISO PMID:16442237
- MSI1: ISO PMID:12205668
- IL17RA: EXP from CTD PMID:15829914
- FAS: ISO PMID:16796407
- IL6ST: ISO PMID:15469886
- EPOR: ISO PMID:14732457
- FGA: treatment, ISO PMID:22737923
- CASP12: ISO PMID:12598725
- DDIT3: ISO PMID:15921666
- MAP2 (microtubule associated protein 2): ISO PMID:21948028
- PTGS2: EXP from CTD PMID:15737438; ISO PMID:11158633; ISO PMID:12535784; 1 more
- TTR: ISO PMID:15469881
- GPX3: ISO PMID:30025402
- MDH2: ISO PMID:6282622
- GPX1: EXP from CTD PMID:12531513
- CYCS (cytochrome c, somatic): EXP from CTD PMID:11756504
- CD36 (CD36 molecule (CD36 blood group)): ISO PMID:20360550
- PARP1: EXP from CTD PMID:17640816
- CTSC: ISO PMID:12843783
- BECN1: ISO PMID:17936001; ISO PMID:19574998
- FGF1: IMP PMID:16635575; ISO PMID:19497570
- MTHFR: EXP from CTD PMID:15534175
- CAV1: ISO PMID:16417587
- IL1RN: EXP from CTD PMID:9236716
- GLUD1: ISO PMID:7808037
- APAF1: ISO PMID:17640469
- DBH: ISO PMID:18356740
- PTGIS: ISO PMID:16094316
- ICAM1: EXP from CTD PMID:17394460
- ACE (angiotensin I converting enzyme): EXP from CTD PMID:15534175
- IL18 (interleukin 18): EXP from CTD PMID:15829914; ISO PMID:11807395
- KIF21B: IAGP from ClinVar PMID:25741868
- CASP6: ISO PMID:11311984
- ENDOG (endonuclease G): ISO PMID:18568342
- OAZ1: ISO PMID:19531214
- IGF1: IMP PMID:19332057; ISO PMID:16882007
- SOD3 (superoxide dismutase 3): ISO PMID:10833313
- MPO: EXP from CTD PMID:19417757
- AQP5: ISO PMID:19616516
- C3: ISO PMID:14561876
- F2R: ISO PMID:14705148
- CCL3: EXP from CTD PMID:15829914
- BCL2L1: ISO PMID:17706879; ISO PMID:22843461
- PRKACB: ISO PMID:12150772
- NPTXR: ISO PMID:12242102
- AGER: ISO PMID:12618340
- CCL23: ISO from CTD PMID:15829914
- ANXA1 (annexin A1): ISO PMID:1830327 | treatment, IDA PMID:1830327
- SLC8A3 (solute carrier family 8 member A3): ISO PMID:16107787
- GP1BA: exacerbates, ISO PMID:24644058
- TNFRSF1B: EXP from CTD PMID:15829914
- CREB1 (cAMP responsive element binding protein 1): treatment, ISO PMID:23644141
- AQP3: ISO PMID:19616516
- MDK: IDA PMID:12127679
- CASP9: EXP from CTD PMID:11756504
- PROZ: IAGP PMID:14671240
- AQP8: ISO PMID:19616516
- NFKB1: EXP from CTD PMID:18628779
- MMP2: ISO PMID:15963646
- NOS2 (nitric oxide synthase 2): EXP from CTD PMID:17394460
- IL6: EXP from CTD PMID:15829914
- PLAU: EXP from CTD PMID:10472989
- MMP14: ISO PMID:15963646
- MAPK8: ISO PMID:15797868
- CCL11: EXP from CTD PMID:15829914
- SERPINE1: treatment, ISO PMID:27108052
- AQP4: ISO PMID:19616516
- CCR4: EXP from CTD PMID:15829914
- CTSB: ISO PMID:18404379
- COL4A1: IAGP from ClinVar PMID:17078022
- NOS1: ISO PMID:17451676; ISO PMID:21718970
- CSF3: IDA PMID:18832793
- LIF (LIF interleukin 6 family cytokine): ISO PMID:20221422
- IL1A: EXP from CTD PMID:15829914
- CAT: EXP from CTD PMID:17564305; ISO PMID:21213399
- CCR5: ISO PMID:9670989
- CLU: ISO PMID:12782389
- RELA: EXP from CTD PMID:18628779
- BAD: ISO PMID:18078455; ISO PMID:22843461
- PTK2B: ISO PMID:10964954
- PRKCD: ISO PMID:17350602
- PGF: IMP PMID:16901914
- CCL2: EXP from CTD PMID:15829914; ISO PMID:19260320
- RET: ISO PMID:10407114
- CXCL10 (C-X-C motif chemokine ligand 10): EXP from CTD PMID:15829914; ISO PMID:17549754
- BTG2: ISO PMID:7684483
- SOD2: EXP from CTD PMID:15060315; ISO PMID:10212301
- BMP6: ISO PMID:11245809
- YWHAB: ISO PMID:15902199
- MMP13: ISO PMID:16112096
- IRAK1: ISO PMID:21925238
- TP53: EXP from CTD PMID:19095966
- MAP2K1: EXP from CTD PMID:17901229; ISO PMID:10536014
- AKT1: ISO PMID:21596097
- SELE: EXP from CTD PMID:17394460; IDA PMID:19107136
- MAPT: ISO PMID:15353210
- TJP1: ISO PMID:19712057
- MIR223: treatment, ISO PMID:31791013
- RB1: EXP from CTD PMID:17901229
- ESR2: ISO PMID:10414967
- AIF1: ISO PMID:18301954
- ADK: ISO PMID:17457365; ISO PMID:21427729
- ALOX15: ISO PMID:20167207
- ANGPT1: IMP PMID:17637706
- NOX4: ISO PMID:15802177
- MAPK1: EXP from CTD PMID:17901229; ISO PMID:15669185
- GFRA1: ISO PMID:10407114
- CP: ISO PMID:18273071
- S100B (S100 calcium binding protein B): ISO PMID:21695352
- SCN5A: ISO PMID:19471098
- HIF1A: EXP from CTD PMID:19429140; ISO PMID:17101276; ISO PMID:17554006 | treatment, ISO PMID:18369388
- MAP3K7: treatment, ISO PMID:21475303

Shown not to apply (3):
- TLR4 (toll like receptor 4)
- PLAT : no association, IAGP PMID:16179568
- NPPA (natriuretic peptide A): no association, IAGP PMID:11706124
